# ANO6

Organism: Homo sapiens
Source: miEAA, miRTarBase mature

microRNAs (12):
hsa-miR-10a-5p, hsa-miR-3908, hsa-miR-182-5p, hsa-miR-631, hsa-miR-124-3p, hsa-miR-192-5p, hsa-miR-218-5p, hsa-let-7a-5p, hsa-miR-3661, hsa-miR-615-3p, hsa-miR-500b-3p, hsa-miR-3620-3p
